Disease: retinitis pigmentosa 62
Species: Rattus norvegicus
Database: Rat Genome Database disease ontology annotations
Description: A retinitis pigmentosa that has material basis in mutation in the MAK gene on chromosome 6p24.2.
Identifier: DOID:0110380
Synonyms: MAK-RELATED CONDITION; MAK-RELATED DISORDERS; MAK-RELATED RETINOPATHY; RP62
Parent terms: is a autosomal recessive disease; is a retinitis pigmentosa
Evidence codes: ISO sequence orthology

Genes annotated directly (1):
- Mak (male germ cell-associated kinase): ISO from OMIM; ISO from ClinVar PMID:16199547
